Organism: Homo sapiens
Source: ChEA3 tissue library, heart
Content: genes co-expressed with the factor in samples of this tissue

Co-expressed genes (300):
TAFA4, VCAM1, RTN4RL1, PDK1, ODAM, DOK4, LYZL4, PSAPL1, KLHL14, COL22A1, VWDE, SORCS3, UNCX, PTH2, STX16-NPEPL1, TSPAN15, PTH1R, WNT2, CACNG6, USH1G, REEP6, TLE6, NPFFR2, IL17D, KIAA0319,
MYH6, SEPTIN12, RSPO3, EPHA8, EPHB3, CPS1, SMTNL2, GRIA4, ATP6V1G2, SORCS1, ATP1A1, CASP9, BNIP3, FUT5, ADGRG7, SC5D, TPI1, BMP2, COL11A2, ATP1B2, CCDC60, REM2, MAN1C1, RSPH14, ENTREP1,
DACT1, GJA3, TNNI1, RPL7P61, EMC10, LBH, C1QTNF4, GFY, RALYL, ADRA2B, WFIKKN1, RIMBP2, TBX2, MAGEF1, GPX5, PRRT4, CNNM1, KCNN1, PFKP, SHD, RP11-554D14.2, KCNIP4, BMP7, CNPY1, IRX2-DT,
EXTL3, ARTN, CREM, HCN4, UBE2L6, DKKL1, TMEM121B, MASP1, HK2, ZSCAN1, BEX4, MEIS2, OTOGL, TSC22D1, PPFIA4, FBN2, NEURL2, MMP15, HPSE2, LRRN3, NKX2-5, SRCIN1, DCST2, FAM162A, PRKCH,
NKX2-6, RP1-161N10.1, KCNQ5, ESPNP, PGK1, PDK3, ID4, TGFB2, PPFIA2, ALDOA, BEX2, LPCAT4, ARHGEF4, DHRS13, C19orf67, IL25, RIMS3, IRX1, SREBF2, MAGED2, CNTN5, GATA5, NKPD1, PGAM1, PNMA3,
AKAP8L, ARHGAP45, UNC79, PAQR6, CGB7, RPS27P25, SH3GL3, NTF4, LRRN4, CLCNKB, RP11-428P16.2, GDF1, GATA4, C9orf50, IRX4, RP11-217O12.1, CACNA1D, BEX3, ANKRD16, SMIM45, PRDM12, AC024937.6, TRPC3, CENPVL3, PCDHB8,
KCNH7, OR2H2, RP11-120I21.3, ZFP36L1, BAMBI, RGS14, ACP6, IRX2, TNFRSF19, OBSL1, GPI, WNT11, ANKZF1, SLC30A3, ICAM4, MIF, PNMA8A, STRCP1, RARRES2P1, CLCNKA, ERBB2, ENO1, WNT5B, WDR86, ERC2,
EGFEM1P, ADGRB2, STK26, PLAAT1, ALOX12B, DMRTC1, PCDHAC1, TMEM161A, BIK, ARK2C, DUSP8P1, FGF16, GGA2, RBM38, ASTN1, MCRIP2P1, DNAI1, PBX4, LTBP1, RRP7BP, MNMIP1, PCSK4, PGAM1P10, KLHDC3, NT5C3B,
KISS1R, EFL1, SGPP2, GBP7, LDHA, PLD3, BNIP3P1, JPH3, PRPH2, PNMA8B, SIRAL2, CRHR1, SCMH1, HID1, ABHD14A-ACY1, HK1, SPSB4, TBC1D3E, ADCY8, SNAP91, ACTN3, RP11-554D14.4, EMILIN2, LRFN1, POFUT4,
PLPPR3, CADPS, TSTD1, RP5-981L23.2, STRC, NAT14, DOC2GP, AHCYL2, NFYB, SMAD6, ABCA7, CENPVL1, RP11-141O19.1, PCDHAC2, AMH, OR7E11P, SNX32, PITX3, CACHD1, CFAP96, SLC26A11, DPCD, OVGP1, ALDH4A1, RHOXF1,
SAMD10, SLIT1, ALK, UNC5CL, TRAPPC6A, ALPK2, EPB41L3, PRMT8, LHFPL1, TSPAN2, CERS1, MSX2, GOLGA6A, GABBR1, GAPDHP21, PRRT1, ATP2B3, PCDHA6, DEAF1, MAT1A, HS6ST2, KIF26B, COL2A1, GAS2L1P1, PI4KAP1,
RHOBTB3, ZBBX, OGDHL, FAM201B, SMS, BRAT1, OPRL1, MDK, MIR1915HG, PTPRD, USP11, WSB1, CELF5, HEPACAM, TMEM120B, RADIL, DNAJC6, SPATA4, ACSF2, RP11-544M22.13, NRXN1, ALKBH5, AP000344.4, YPEL2, PRDX2

Transcription factor: RXRG (retinoid X receptor gamma)
